PMC10140000-mmc3.xlsx-down-Gene Names
Homo sapiens, Enrichr library Rummagene signatures

Study: PMC10140000
Set type: gene sets mined from supplementary tables of open-access papers
Resource: https://rummagene.com/

Labelled down (367):
AARS1, ABHD14B, ACADVL, ACOX1, AK3, AKR1A1, AKR1D1, ALDOC, ALKBH7, ANKRD10, ANXA1, ANXA3, ANXA4, ANXA5, APLP2, APOE, ARG2, ARHGDIA, ARHGDIB, ARL6IP4, ARL8A, ARMC1, ASAH1, ASNS, ATP5IF1,
ATP5MK, ATP6V1B2, ATP6V1F, BABAM2, BAG3, BLMH, BLOC1S4, BLVRA, BRD2, BTF3L4, BUD31, CALU, CAP1, CAPG, CAVIN1, CAVIN2, CBFB, CBX5, CCNA2, CD46, CD63, CDC42, CEBPB, CEBPD, CFLAR,
CHMP2A, CHP1, CLEC16A, CLPP, COPG1, COPZ1, COX15, COX5B, COX7A2, COX7A2L, COX7A2P2, CPPED1, CRADD, CREG1, CRLF3, CROCC, CSNK1A1, CSNK1D, CTNNA1, CTNNA2, CTNND1, CTSB, CTSL, CTSV, CUTA,
DAB2, DAP3, DARS2, DBN1, DCTD, DDRGK1, DDX39B, DDX54, DECR1, DEK, DIAPH1, DLGAP4, DMAP1, DNAJA1, DNAJB1, DNAJB4, DNAJB9, DNAJC3, DOHH, DRAP1, DSG2, DTD1, DUSP3, ECH1, ECHDC1,
EFHD2, EHD1, EHD2, EIF1, EIF2B4, ENO2, EPS15, ERO1A, ESYT1, EXTL2, EZR, FAM114A2, FAM186A, FBLL1, FDXR, FGF13, FLNB, FLNC, FN1, FRRS1, FYTTD1, GBE1, GCN1, GFPT1, GIPC1,
GLO1, GLS, GMFG, GMPR, GNAI2, GNB1, GOLPH3, GPI, GPN1, GRAP2, GRSF1, GSR, GSS, GTPBP2, HEBP1, HHEX, HIKESHI, HK2, HSPA13, HSPA5, HSPB1, HSPH1, HYOU1, ICAM1, ICAM4,
IDH2, IFI35, IGBP1, IGBP1C, IL19, IL1B, IMPA1, IQGAP1, IRGQ, ISG15, ITGB1, ITGB6, ITM2A, JUN, KCMF1, KCTD10, KRT18, LAMTOR3, LAPTM5, LDLRAP1, LEMD2, LGALS1, LGALS8, LMNA, LONP1,
LRIF1, LSM6, LUC7L, MAFF, MAGEB1, MAGEB2, MAGEB4, MAP4, MAPK14, MAPK1IP1L, MAPRE2, MED8, MIA3, MIB1, MIF4GD, MINPP1, MLEC, MMP1, MPC2, MPG, MROH6, MRPL22, MRPS2, MRPS25, MTFR1L,
MYDGF, MYH4, MYL6, NAMPT, NDC80, NDRG1, NDRG2, NDUFA11, NDUFA5, NDUFB1, NDUFS5, NDUFS6, NELFE, NEU1, NIBAN2, NIPSNAP3A, NIPSNAP3B, NMI, NQO1, NQO2, NRBP1, NUB1, NUMA1, NUP50, OPA1,
OS9, OSTC, P4HA1, P4HB, PCYOX1, PDK1, PGK1, PGM3, PHGDH, PIP4K2A, PLIN2, PLSCR1, PMPCB, PNO1, PPIG, PPP1CB, PRKAG1, PRPF38A, PRRC1, PRRC2C, PSAP, PSAT1, PSPH, PTBP3, PTTG1IP,
PXN, RAB11FIP1, RAB1A, RAB21, RAB27A, RAB6A, RAB6C, RAB6D, RABGGTA, RABIF, RAC2, RALA, RALB, RANBP9, RFK, RGS10, RHOA, RHOC, RIOK3, RMDN1, RNASEH2C, RNF187, RNPEP, RPIA, RPS23,
RTN3, RTN4, S100A11, S100A4, S100A6, SAMSN1, SDCBP, SDHA, SEC61A1, SEC61B, SEC61G, SEL1L, SELENOS, SERINC1, SERPINB2, SERPINE1, SERPINH1, SH3BGRL3, SH3GL1, SLC16A1, SLC25A21, SLC25A24, SLC25A5, SLC30A1, SLC38A2,
SLC7A5, SLU7, SMARCB1, SMC1A, SNAPIN, SND1, SNF8, SNRPE, SOD1, SON, SPART, SPN, SQSTM1, SRM, SSR3, SSU72, STAT5B, STIM1, STK10, STK24, STK4, STRBP, STX3, STX5, SUMF2,
SURF4, SYCP1, SYPL1, TAF8, TAX1BP3, TCEA1, TERF2, TGOLN2, TIAL1, TIPRL, TM9SF2, TMED2, TMED9, TMEM43, TMEM50A, TOLLIP, TRAM1, TRIM25, TRIM27, TSEN15, TUBA4A, TUBB3, TXNDC12, TXNDC5, TXNIP,
UBE2C, UBE2H, UBE2R2, UFC1, UFM1, UGDH, UXT, VAMP7, VAT1, VHL, VIM, WARS1, YARS1, YIF1B, YIPF3, ZC3HAV1, ZYX
